Phenotype: sensitive to ciclopirox olamine
Species: Schizosaccharomyces pombe
Database: PomBase single-locus phenotype annotations
Description: A phenotype observed in the vegetative growth phase of the life cycle in which cells show increased sensitivity to ciclopirox olamine. Cells stop growing (and may die) at a concentration of ciclopirox olamine that allows wild type cells to grow.
Identifier: FYPO:0009069
Synonyms: hypersensitive to ciclopirox olamine; sensitive to ciclopirox olamine during vegetative growth
Parent terms: is a increased sensitivity to chemical during vegetative growth

Genes whose perturbation gives this phenotype (332):
- SPOM_SPCC126.12: SPCC126.12delta (deletion, cell growth assay) PMID:37787768
- meu31: meu31delta (deletion, cell growth assay) PMID:37787768
- SPOM_SPCC825.01: SPCC825.01delta (deletion, cell growth assay) PMID:37787768
- rec11: rec11delta (deletion, cell growth assay) PMID:37787768
- pac3: pac3delta (deletion, cell growth assay) PMID:37787768
- SPOM_SPAC926.02: SPAC926.02delta (deletion, cell growth assay) PMID:37787768
- SPOM_SPCC18.03: SPCC18.03delta (deletion, cell growth assay) PMID:37787768
- dip5 (amino acid transporter Dip5): dip5delta (deletion, cell growth assay) PMID:37787768
- med6 (mediator complex subunit Med6): med6delta (deletion, cell growth assay) PMID:37787768
- alp7: alp7delta (deletion, cell growth assay) PMID:37787768
- qcr9: qcr9delta (deletion, cell growth assay) PMID:37787768
- exo1: exo1delta (deletion, cell growth assay) PMID:37787768
- atg4 (Atg8 deconjugator Atg4): atg4delta (deletion, cell growth assay) PMID:37787768
- SPOM_SPBCPT2R1.03: SPBCPT2R1.03delta (deletion, cell growth assay) PMID:37787768
- ubx2: ubx2delta (deletion, cell growth assay) PMID:37787768
- scs7: scs7delta (deletion, cell growth assay) PMID:37787768
- vps26: vps26delta (deletion, cell growth assay) PMID:37787768
- mpa1: mpa1delta (deletion, cell growth assay) PMID:37787768
- SPOM_SPBPB10D8.01: SPBPB10D8.01delta (deletion, cell growth assay) PMID:37787768
- SPOM_SPBC216.03: SPBC216.03delta (deletion, cell growth assay) PMID:37787768
- dsc4: dsc4delta (deletion, cell growth assay) PMID:37787768
- SPOM_SPBC1604.04: SPBC1604.04delta (deletion, cell growth assay) PMID:37787768
- rhp41: rhp41delta (deletion, cell growth assay) PMID:37787768
- mik1: mik1delta (deletion, cell growth assay) PMID:37787768
- kin1: kin1delta (deletion, cell growth assay) PMID:37787768
- rid1: rid1delta (deletion, cell growth assay) PMID:37787768
- msd1 (microtubule-anchoring factor Msd1): msd1delta (deletion, cell growth assay) PMID:37787768
- tup11: tup11delta (deletion, cell growth assay) PMID:37787768
- fpb26: fbp26delta (deletion, cell growth assay) PMID:37787768
- hom6: hom6delta (deletion, cell growth assay) PMID:37787768
- rad17: rad17delta (deletion, cell growth assay) PMID:37787768
- ste24 (zinc metalloprotease Ste24): ste24delta (deletion, cell growth assay) PMID:37787768
- aim22: aim22delta (deletion, cell growth assay) PMID:37787768
- erg28: erg28delta (deletion, cell growth assay) PMID:37787768
- hva22 (ER membrane organization protein, HVA22/TB2/DP1 family protein): hva22delta (deletion, cell growth assay) PMID:37787768
- smp4: smp4delta (deletion, cell growth assay) PMID:37787768
- dph5: dph5delta (deletion, cell growth assay) PMID:37787768
- ssn6: ssn6delta (deletion, cell growth assay) PMID:37787768
- hrp3: hrp3delta (deletion, cell growth assay) PMID:37787768
- fmp40: sel0delta (deletion, cell growth assay) PMID:37787768
- tef103: tef103delta (deletion, cell growth assay) PMID:37787768
- imt1: imt1delta (deletion, cell growth assay) PMID:37787768
- rbk1: rbk1delta (deletion, cell growth assay) PMID:37787768
- toc1: toc1delta (deletion, cell growth assay) PMID:37787768
- SPOM_SPAC25G10.01: SPAC25G10.01delta (deletion, cell growth assay) PMID:37787768
- ppa1: ppa1delta (deletion, cell growth assay) PMID:37787768
- pfk1: pfk1delta (deletion, cell growth assay) PMID:37787768
- dis32: dis32delta (deletion, cell growth assay) PMID:37787768
- SPOM_SPBC23G7.13C: SPBC23G7.13cdelta (deletion, cell growth assay) PMID:37787768
- dsc5: dsc5delta (deletion, cell growth assay) PMID:37787768
- sti1: sti1delta (deletion, cell growth assay) PMID:37787768
- ecm33: ecm33delta (deletion, cell growth assay) PMID:37787768
- dcw1: dcw1delta (deletion, cell growth assay) PMID:37787768
- ies6: ies6delta (deletion, cell growth assay) PMID:37787768
- SPOM_SPAC683.03: SPAC683.03delta (deletion, cell growth assay) PMID:37787768
- mal1: mal1delta (deletion, cell growth assay) PMID:37787768
- fnx1: fnx1delta (deletion, cell growth assay) PMID:37787768
- pus7: pus7delta (deletion, cell growth assay) PMID:37787768
- rpl1702: rpl1702delta (deletion, cell growth assay) PMID:37787768
- SPOM_SPBC25B2.10: cru1delta (deletion, cell growth assay) PMID:37787768
- blt1: blt1delta (deletion, cell growth assay) PMID:37787768
- txl1: txl1delta (deletion, cell growth assay) PMID:37787768
- ptc2: ptc2delta (deletion, cell growth assay) PMID:37787768
- dnt1: dnt1delta (deletion, cell growth assay) PMID:37787768
- tom5: tom5delta (deletion, cell growth assay) PMID:37787768
- inh1: inh1delta (deletion, cell growth assay) PMID:37787768
- wwm3: wwm3delta (deletion, cell growth assay) PMID:37787768
- dbl3: dbl3delta (deletion, cell growth assay) PMID:37787768
- tfs1 (transcription elongation factor Tfs1): tfs1delta (deletion, cell growth assay) PMID:37787768
- mpf1: mpf1delta (deletion, cell growth assay) PMID:37787768
- pph3: pph3delta (deletion, cell growth assay) PMID:37787768
- arp6: arp6delta (deletion, cell growth assay) PMID:37787768
- SPOM_SPAC4G9.19 (DNAJB family protein): SPAC4G9.19delta (deletion, cell growth assay) PMID:37787768
- rpb9: rpb9delta (deletion, cell growth assay) PMID:37787768
- emi5 (succinate dehydrogenase subunit Emi5): sdh5delta (deletion, cell growth assay) PMID:37787768
- kms1: kms1delta (deletion, cell growth assay) PMID:37787768
- pet2: pet2delta (deletion, cell growth assay) PMID:37787768
- SPOM_SPAC14C4.04: SPAC14C4.04delta (deletion, cell growth assay) PMID:37787768
- rps001: rps001delta (deletion, cell growth assay) PMID:37787768
- brc1: brc1delta (deletion, cell growth assay) PMID:37787768
- yox1: yox1delta (deletion, cell growth assay) PMID:37787768
- rnf10: rnf10delta (deletion, cell growth assay) PMID:37787768
- cgs2: cgs2delta (deletion, cell growth assay) PMID:37787768
- syo2: syo2delta (deletion, cell growth assay) PMID:37787768
- png2: png2delta (deletion, cell growth assay) PMID:37787768
- pfl8: pfl8delta (deletion, cell growth assay) PMID:37787768
- raf1: raf1delta (deletion, cell growth assay) PMID:37787768
- pas1: pas1delta (deletion, cell growth assay) PMID:37787768
- SPOM_SPCC1450.12: SPCC1450.12delta (deletion, cell growth assay) PMID:37787768
- ubx3: ubx3delta (deletion, cell growth assay) PMID:37787768
- vsl1: vsl1delta (deletion, cell growth assay) PMID:37787768
- mbx1: mbx1delta (deletion, cell growth assay) PMID:37787768
- sec65: sec65delta (deletion, cell growth assay) PMID:37787768
- mug24: mug24delta (deletion, cell growth assay) PMID:37787768
- ssb3 (DNA replication factor A subunit Ssb3): ssb3delta (deletion, cell growth assay) PMID:37787768
- sdc1 (Set1C complex and Lid2 complex subunit, Dpy-30 domain Sdc1): sdc1delta (deletion, cell growth assay) PMID:37787768
- ubp4: ubp4delta (deletion, cell growth assay) PMID:37787768
- rpl2301: rpl2301delta (deletion, cell growth assay) PMID:37787768
- duc2: duc2delta (deletion, cell growth assay) PMID:37787768
- rei1: rei1delta (deletion, cell growth assay) PMID:37787768
- SPOM_SPBP4H10.19C: cnx2delta (deletion, cell growth assay) PMID:37787768
- hrd1: hrd1delta (deletion, cell growth assay) PMID:37787768
- mek1: mek1delta (deletion, cell growth assay) PMID:37787768
- rbd2: rbd2delta (deletion, cell growth assay) PMID:37787768
- sib2: sib2delta (deletion, cell growth assay) PMID:37787768
- lag1: lag1delta (deletion, cell growth assay) PMID:37787768
- SPOM_SPAC3H1.06C: SPAC3H1.06cdelta (deletion, cell growth assay) PMID:37787768
- est1 (telomerase regulator Est1): est1delta (deletion, cell growth assay) PMID:37787768
- rns1: rns1delta (deletion, cell growth assay) PMID:37787768
- dmc1: dmc1delta (deletion, cell growth assay) PMID:37787768
- ppk18: ppk18delta (deletion, cell growth assay) PMID:37787768
- pan3: pan3delta (deletion, cell growth assay) PMID:37787768
- rpl1801: rpl1801delta (deletion, cell growth assay) PMID:37787768
- etf1: etf1delta (deletion, cell growth assay) PMID:37787768
- SPOM_SPBC1271.10C: SPBC1271.10cdelta (deletion, cell growth assay) PMID:37787768
- fit1: fit1delta (deletion, cell growth assay) PMID:37787768
- cti1: cti1delta (deletion, cell growth assay) PMID:37787768
- SPOM_SPBP23A10.11C: SPBP23A10.11cdelta (deletion, cell growth assay) PMID:37787768
- rpl35A02: rpl35A02delta (deletion, cell growth assay) PMID:37787768
- ppk24: ppk24delta (deletion, cell growth assay) PMID:37787768
- meu7 (alpha-amylase 4): meu7delta (deletion, cell growth assay) PMID:37787768
- knk1: knk1delta (deletion, cell growth assay) PMID:37787768
- ugp1: ugp1delta (deletion, cell growth assay) PMID:37787768
- ppk32: ppk32delta (deletion, cell growth assay) PMID:37787768
- dlc2: dlc2delta (deletion, cell growth assay) PMID:37787768
- spn6: spn6delta (deletion, cell growth assay) PMID:37787768
- rcn1: rcn1delta (deletion, cell growth assay) PMID:37787768
- SPOM_SPAC5H10.07: SPAC5H10.07delta (deletion, cell growth assay) PMID:37787768
- rps1202: rps1202delta (deletion, cell growth assay) PMID:37787768
- SPOM_SPBC1198.03C: SPBC1198.03cdelta (deletion, cell growth assay) PMID:37787768
- SPOM_SPAC23C4.09C: SPAC23C4.09cdelta (deletion, cell growth assay) PMID:37787768
- ham1: ham1delta (deletion, cell growth assay) PMID:37787768
- ubp6: ubp6delta (deletion, cell growth assay) PMID:37787768
- SPOM_SPBC106.03: SPBC106.03delta (deletion, cell growth assay) PMID:37787768
- hgh1: hgh1delta (deletion, cell growth assay) PMID:37787768
- nap1: nap1delta (deletion, cell growth assay) PMID:37787768
- SPOM_SPAC4G8.04 (GTPase-activating protein): SPAC4G8.04delta (deletion, cell growth assay) PMID:37787768
- SPOM_SPAC1039.04: SPAC1039.04delta (deletion, cell growth assay) PMID:37787768
- ght5: ght5delta (deletion, cell growth assay) PMID:37787768
- hhp2 (serine/threonine protein kinase (CK1 family) Hhp2): hhp2delta (deletion, cell growth assay) PMID:37787768
- atg101: atg101delta (deletion, cell growth assay) PMID:37787768
- prz1: prz1delta (deletion, cell growth assay) PMID:37787768
- vps20: vps20delta (deletion, cell growth assay) PMID:37787768
- clg1: clg1delta (deletion, cell growth assay) PMID:37787768
- opi10: opi10delta (deletion, cell growth assay) PMID:37787768
- rps101: rps101delta (deletion, cell growth assay) PMID:37787768
- hht2: hht2delta (deletion, cell growth assay) PMID:37787768
- sdh3: sdh3delta (deletion, cell growth assay) PMID:37787768
- dgc1: dgc1delta (deletion, cell growth assay) PMID:37787768
- res2: res2delta (deletion, cell growth assay) PMID:37787768
- kap113: kap113delta (deletion, cell growth assay) PMID:37787768
- SPOM_SPBC28F2.05C: SPBC28F2.05cdelta (deletion, cell growth assay) PMID:37787768
- SPOM_SPBC2A9.14: SPBC2A9.14delta (deletion, cell growth assay) PMID:37787768
- rnh203: rnh203delta (deletion, cell growth assay) PMID:37787768
- sod1: sod1delta (deletion, cell growth assay) PMID:37787768
- pvg2: pvg2delta (deletion, cell growth assay) PMID:37787768
- SPOM_SPAC1B3.01C: SPAC1B3.01cdelta (deletion, cell growth assay) PMID:37787768
- SPOM_SPBC1271.07C: SPBC1271.07cdelta (deletion, cell growth assay) PMID:37787768
- tdh1: tdh1delta (deletion, cell growth assay) PMID:37787768
- osh41: osh41delta (deletion, cell growth assay) PMID:37787768
- dhm2: dhm2delta (deletion, cell growth assay) PMID:37787768
- gpl1: gpl1delta (deletion, cell growth assay) PMID:37787768
- mmb1: mmb1delta (deletion, cell growth assay) PMID:37787768
- SPOM_SPCC191.10: SPCC191.10delta (deletion, cell growth assay) PMID:37787768
- pdr16: pdr16delta (deletion, cell growth assay) PMID:37787768
- mks1: mks1delta (deletion, cell growth assay) PMID:37787768
- SPOM_SPAC4G8.08: mrs4delta (deletion, cell growth assay) PMID:37787768
- plb5: plb5delta (deletion, cell growth assay) PMID:37787768
- rpl1202: rpl1202delta (deletion, cell growth assay) PMID:37787768
- gst2 (glutathione S-transferase Gst2): gst2delta (deletion, cell growth assay) PMID:37787768
- SPOM_SPAC23A1.14C: SPAC23A1.14cdelta (deletion, cell growth assay) PMID:37787768
- SPOM_SPAPB1A10.08: SPAPB1A10.08delta (deletion, cell growth assay) PMID:37787768
- ptr2: ptr2delta (deletion, cell growth assay) PMID:37787768
- rpn1302: rpn1302delta (deletion, cell growth assay) PMID:37787768
- mug98: mug98delta (deletion, cell growth assay) PMID:37787768
- hpz2: hpz2delta (deletion, cell growth assay) PMID:37787768
- cbp4: cbp4delta (deletion, cell growth assay) PMID:37787768
- hos2: hos2delta (deletion, cell growth assay) PMID:37787768
- SPOM_SPAC1F12.10C: SPAC1F12.10cdelta (deletion, cell growth assay) PMID:37787768
- hut1 (UDP-galactose transporter HUT1): hut1delta (deletion, cell growth assay) PMID:37787768
- nas2: nas2delta (deletion, cell growth assay) PMID:37787768
- atp10: atp10delta (deletion, cell growth assay) PMID:37787768
- rpm1: rpm1delta (deletion, cell growth assay) PMID:37787768
- cox5: cox5delta (deletion, cell growth assay) PMID:37787768
- pcl1: pcl1delta (deletion, cell growth assay) PMID:37787768
- sdh8: sdh8delta (deletion, cell growth assay) PMID:37787768
- SPOM_SPAC2F3.16: SPAC2F3.16delta (deletion, cell growth assay) PMID:37787768
- coa5: coa5delta (deletion, cell growth assay) PMID:37787768
- pof7: pof7delta (deletion, cell growth assay) PMID:37787768
- itr1: itr1delta (deletion, cell growth assay) PMID:37787768
- vps901: vps901delta (deletion, cell growth assay) PMID:37787768
- sec63: sec63delta (deletion, cell growth assay) PMID:37787768
- mug62: mug62delta (deletion, cell growth assay) PMID:37787768
- fex2: fex2delta (deletion, cell growth assay) PMID:37787768
- atg1803: atg1803delta (deletion, cell growth assay) PMID:37787768
- laf2 (Clr6-associated factor 2 Laf2): laf2delta (deletion, cell growth assay) PMID:37787768
- zrg17: zrg17delta (deletion, cell growth assay) PMID:37787768
- tps1: tps1delta (deletion, cell growth assay) PMID:37787768
- SPOM_SPCC622.01C: SPCC622.01cdelta (deletion, cell growth assay) PMID:37787768
- SPOM_SPAC2H10.01: SPAC2H10.01delta (deletion, cell growth assay) PMID:37787768
- mug58: mug58delta (deletion, cell growth assay) PMID:37787768
- meu10: meu10delta (deletion, cell growth assay) PMID:37787768
- rpl803: rpl803delta (deletion, cell growth assay) PMID:37787768
- sdd3: sdd3delta (deletion, cell growth assay) PMID:37787768
- pmp3: pmp3delta (deletion, cell growth assay) PMID:37787768
- puf1: puf1delta (deletion, cell growth assay) PMID:37787768
- nup37: nup37delta (deletion, cell growth assay) PMID:37787768
- dal81: dal81delta (deletion, cell growth assay) PMID:37787768
- ecl3: ecl3delta (deletion, cell growth assay) PMID:37787768
- rpl2002: rpl2002delta (deletion, cell growth assay) PMID:37787768
- med13: med13delta (deletion, cell growth assay) PMID:37787768
- lsc1: lsc1delta (deletion, cell growth assay) PMID:37787768
- SPOM_SPBC56F2.05C: SPBC56F2.05cdelta (deletion, cell growth assay) PMID:37787768
- fft3: fft3delta (deletion, cell growth assay) PMID:37787768
- rav1 (RAVE complex subunit Rav1): rav1delta (deletion, cell growth assay) PMID:37787768
- rmr1: rmr1delta (deletion, cell growth assay) PMID:37787768
- dph3: dph3delta (deletion, cell growth assay) PMID:37787768
- mei3: mei3delta (deletion, cell growth assay) PMID:37787768
- psg2: psg2delta (deletion, cell growth assay) PMID:37787768
- vps11: vps11delta (deletion, cell growth assay) PMID:37787768
- ada1 (adenosine deaminase Ada1): ada1delta (deletion, cell growth assay) PMID:37787768
- dsc1: dsc1delta (deletion, cell growth assay) PMID:37787768
- mug57: mug57delta (deletion, cell growth assay) PMID:37787768
- mug150: mug150delta (deletion, cell growth assay) PMID:37787768
- nrf1: vtc1delta (deletion, cell growth assay) PMID:37787768
- anp1 (mannan polymerase I complex subunit Anp1): anp1delta (deletion, cell growth assay) PMID:37787768
- pfd4: pfd4delta (deletion, cell growth assay) PMID:37787768
- gdh1: gdh1delta (deletion, cell growth assay) PMID:37787768
- rbm10: rbm10delta (deletion, cell growth assay) PMID:37787768
- vps45: vps45delta (deletion, cell growth assay) PMID:37787768
- trp663: trp663delta (deletion, cell growth assay) PMID:37787768
- mug68: mug68delta (deletion, cell growth assay) PMID:37787768
- hsp3101: hsp3101delta (deletion, cell growth assay) PMID:37787768
- ght3 (plasma membrane gluconate:proton symporter Ght3): ght3delta (deletion, cell growth assay) PMID:37787768
- trm140 (tRNA (cytosine) methyltransferase): trm140delta (deletion, cell growth assay) PMID:37787768
- slr1: slr1delta (deletion, cell growth assay) PMID:37787768
- gyp1: gyp1delta (deletion, cell growth assay) PMID:37787768
- rpl1601: rpl1601delta (deletion, cell growth assay) PMID:37787768
- rmn1: rmn1delta (deletion, cell growth assay) PMID:37787768
- SPOM_SPCC74.04: SPCC74.04delta (deletion, cell growth assay) PMID:37787768
- zip2: zip2delta (deletion, cell growth assay) PMID:37787768
- sif3: sif3delta (deletion, cell growth assay) PMID:37787768
- set10: set10delta (deletion, cell growth assay) PMID:37787768
- cox13: cox13delta (deletion, cell growth assay) PMID:37787768
- ani1: ani1delta (deletion, cell growth assay) PMID:37787768
- gar2: gar2delta (deletion, cell growth assay) PMID:37787768
- pnu1: pnu1delta (deletion, cell growth assay) PMID:37787768
- sip1: sip1delta (deletion, cell growth assay) PMID:37787768
- atg8: atg8delta (deletion, cell growth assay) PMID:37787768
- ogm1: ogm1delta (deletion, cell growth assay) PMID:37787768
- rsm1: rsm1delta (deletion, cell growth assay) PMID:37787768
- exo70: exo70delta (deletion, cell growth assay) PMID:37787768
- pcf1: pcf1delta (deletion, cell growth assay) PMID:37787768
- bcs1: bcs1delta (deletion, cell growth assay) PMID:37787768
- SPOM_SPAC23H3.04: SPAC23H3.04delta (deletion, cell growth assay) PMID:37787768
- atg1802 (phosphatidylinositol-3,5-bisphosphate binding protein Atg1802): atg1802delta (deletion, cell growth assay) PMID:37787768
- fhn1: fhn1delta (deletion, cell growth assay) PMID:37787768
- siw14: siw14delta (deletion, cell growth assay) PMID:37787768
- cdb4: cdb4delta (deletion, cell growth assay) PMID:37787768
- meu34: meu34delta (deletion, cell growth assay) PMID:37787768
- nic1: nic1delta (deletion, cell growth assay) PMID:37787768
- tif308: tif308delta (deletion, cell growth assay) PMID:37787768
- rap1: rap1delta (deletion, cell growth assay) PMID:37787768
- psd1 (phosphatidylserine decarboxylase Psd1): psd1delta (deletion, cell growth assay) PMID:37787768
- SPOM_SPAC3H8.08C: SPAC3H8.08cdelta (deletion, cell growth assay) PMID:37787768
- SPOM_SPCC1739.08C (dehydrogenase): SPCC1739.08cdelta (deletion, cell growth assay) PMID:37787768
- SPOM_SPAC13C5.05C: SPAC13C5.05cdelta (deletion, cell growth assay) PMID:37787768
- rpl2802: rpl2802delta (deletion, cell growth assay) PMID:37787768
- mss1: mss1delta (deletion, cell growth assay) PMID:37787768
- pdc201: pdc201delta (deletion, cell growth assay) PMID:37787768
- SPOM_SPCC576.02: SPCC576.02delta (deletion, cell growth assay) PMID:37787768
- SPOM_SPAC343.21: SPAC343.21delta (deletion, cell growth assay) PMID:37787768
- SPOM_SPCC297.05: SPCC297.05delta (deletion, cell growth assay) PMID:37787768
- rpl2001: rpl2001delta (deletion, cell growth assay) PMID:37787768
- csc4: csc4delta (deletion, cell growth assay) PMID:37787768
- cox20: cox20delta (deletion, cell growth assay) PMID:37787768
- uch1: uch1delta (deletion, cell growth assay) PMID:37787768
- ilv3: ilv3delta (deletion, cell growth assay) PMID:37787768
- SPOM_SPBC3H7.05C: acn1delta (deletion, cell growth assay) PMID:37787768
- srp1 (pre-mRNA-splicing factor srp1): srp1delta (deletion, cell growth assay) PMID:37787768
- arf6: arf6delta (deletion, cell growth assay) PMID:37787768
- hob3: hob3delta (deletion, cell growth assay) PMID:37787768
- ago1 (argonaute): ago1delta (deletion, cell growth assay) PMID:37787768
- isp3: isp3delta (deletion, cell growth assay) PMID:37787768
- nrm1: nrm1delta (deletion, cell growth assay) PMID:37787768
- gyp10: gyp10delta (deletion, cell growth assay) PMID:37787768
- msh6: msh6delta (deletion, cell growth assay) PMID:37787768
- SPOM_SPAC222.17: SPAC222.17delta (deletion, cell growth assay) PMID:37787768
- rsa1: rsa1delta (deletion, cell growth assay) PMID:37787768
- prw1: prw1delta (deletion, cell growth assay) PMID:37787768
- mug15 (protein mug15): mug15delta (deletion, cell growth assay) PMID:37787768
- wtf10 (wtf antidote-like meiotic drive suppressor Wtf10): wtf10delta (deletion, cell growth assay) PMID:37787768
- nrk1: nrk1delta (deletion, cell growth assay) PMID:37787768
- aha1: aha1delta (deletion, cell growth assay) PMID:37787768
- fil1: fil1delta (deletion, cell growth assay) PMID:37787768
- SPOM_SPAC29B12.13: SPAC29B12.13delta (deletion, cell growth assay) PMID:37787768
- SPOM_SPCC1020.13C: SPCC1020.13cdelta (deletion, cell growth assay) PMID:37787768
- SPOM_SPAC922.04: SPAC922.04delta (deletion, cell growth assay) PMID:37787768
- ivn1: ivn1delta (deletion, cell growth assay) PMID:37787768
- mdm31: mdm31delta (deletion, cell growth assay) PMID:37787768
- ell1 (RNA polymerase II transcription elongation factor Ell1): ell1delta (deletion, cell growth assay) PMID:37787768
- SPOM_SPAC30D11.14C: SPAC30D11.14cdelta (deletion, cell growth assay) PMID:37787768
- mpg2: mpg2delta (deletion, cell growth assay) PMID:37787768
- SPOM_SPCC1672.11C: SPCC1672.11cdelta (deletion, cell growth assay) PMID:37787768
- cys11: cys11delta (deletion, cell growth assay) PMID:37787768
- ade5: ade5delta (deletion, cell growth assay) PMID:37787768
- ski2: ski2delta (deletion, cell growth assay) PMID:37787768
- spd2: spd2delta (deletion, cell growth assay) PMID:37787768
- SPOM_SPAC4H3.04C: SPAC4H3.04cdelta (deletion, cell growth assay) PMID:37787768
- agn1: agn1delta (deletion, cell growth assay) PMID:37787768
- set3 (putative histone H3 lysine methyltransferase Set3): set3delta (deletion, cell growth assay) PMID:37787768
- atg1: atg1delta (deletion, cell growth assay) PMID:37787768
- etr1: etr1delta (deletion, cell growth assay) PMID:37787768
- ker1: ker1delta (deletion, cell growth assay) PMID:37787768
- spc2: spc2delta (deletion, cell growth assay) PMID:37787768
- sro1: sro1delta (deletion, cell growth assay) PMID:37787768
- gpp74: gpp74delta (deletion, cell growth assay) PMID:37787768
- otg1 (alpha-1,3-galactosyltransferase Otg1): otg1delta (deletion, cell growth assay) PMID:37787768
- pan6: pan6delta (deletion, cell growth assay) PMID:37787768
- hpt1: hpt1delta (deletion, cell growth assay) PMID:37787768
- SPOM_SPAC3F10.12C: SPAC3F10.12cdelta (deletion, cell growth assay) PMID:37787768
- SPOM_SPBC21B10.15: SPBC21B10.15delta (deletion, cell growth assay) PMID:37787768
- atf1: atf1delta (deletion, cell growth assay) PMID:37787768
- gnr1: gnr1delta (deletion, cell growth assay) PMID:37787768
- bdc1: bdc1delta (deletion, cell growth assay) PMID:37787768
- mat3-Mi: mat3-Midelta (deletion, cell growth assay) PMID:37787768
- hhf2: hhf2delta (deletion, cell growth assay) PMID:37787768
- SPOM_SPAC977.03: SPAC977.03delta (deletion, cell growth assay) PMID:37787768
- hrp1: hrp1delta (deletion, cell growth assay) PMID:37787768
- kap111 (karyopherin Kap111): kap111delta (deletion, cell growth assay) PMID:37787768
- coa3: coa3delta (deletion, cell growth assay) PMID:37787768
- rrp16: rrp16delta (deletion, cell growth assay) PMID:37787768
